Oryza australiensis: curated Gene Ontology annotations
Source: UniProt-GOA
Evidence codes: IC inferred by curator; ISS sequence or structural similarity

plastid (cellular component, GO:0009536)
- psbL (Photosystem II reaction center protein L): located in, IC PMID:12520024
- matK (Maturase): located in, ISS PMID:10588717
